Transcription factor: ZNF45 (zinc finger protein 45)
Species: Homo sapiens
Database: ChEA3 tissue library, liver
Content: genes co-expressed with the factor in samples of this tissue

Co-expressed genes (300):
ZNF227, ZNF221, FANCM, ALKBH8, TAF2, EXOC5, DDX20, ZFP69, ACTR8, SOCS4, RHOQP1, SMG8, MSANTD4, VIRMA, VPS50, AREL1, ZNF197, MIS18BP1, RASA1, STRN, MFN1, ZNF225, ACAP2, ANKRD13C, INTS8,
ZSCAN12, NKAPD1, MYNN, STAG1, ZNF35, MRE11, CAB39, ZNF79, AP3B1, KIAA0586, CCDC138, AC084219.2, THAP12, RP11-173A8.2, WAPL, HAUS6, G2E3, WDR47, TASOR, NUP133, NPAT, ZBTB6, FBXO34, TOGARAM1, URB2,
NCBP1, ZNF398, FUBP1, EIF2S1, CPSF6, LEMD3, ZMYM1, TGS1, ZBTB11, TDP1, ZNF619, WDR3, SLC71A1, UTP15, AGTPBP1, DNAJC13, UBR7, CPSF2, SUPT16H, CDV3, DIS3, ZNF852, TOP2B, BORA, TRIP12,
NEMP2, MTF2, HACE1, CHD8, AP4E1, MLH1, SUPT20H, ZNF146, RFXAP, ZFP30, RMP64, TOPBP1, SMARCA5, GTF2A1, PPEF2, ZW10, ZNF461, RB1, OTUD6B, GALC, ZFR, CSDE1, ZNF624, ARF6, RP11-665C16.1,
USP28, POT1, CEP97, TRAPPC10, DDX6, S100PBP, NCOA1, POC5, KLHL11, RECQL, EED, ANKRD27, APC, TNKS2, ZNF222, HNRNPK, SLC71A2, MIOS, KLHL28, HECTD1, CBX5P1, ZNF234, RNGTT, FKTN, PDCL,
DDHD2, RBAK, HEATR1, CCP110, HAUS3, BBS7, MAK16, PBRM1, ZNF639, NBN, TSSK4, TEX10, ZSCAN20, MATR3, UBA3, ATP11B, U2SURP, PHTF1, ACTR2, NUP107, VRK2, OXSR1, NSMAF, OSBPL8, KLHL18,
PDS5B, SNW1, FIP1L1, EIF3EP1, LRR1, ZNF17, KATNAL1, SP4, RAB39B, EXOC2, CEP295, SASS6, SMC2, SMARCAD1, SMCHD1, WDR11, PHF6, FAR1, ZZZ3, SENP1, PCYT1A, MCMBP, FBXO33, CEP128, TBC1D23,
RP4-800G7.3, RGS17, WDR82, RAD54B, ADCY7, BAZ1A, PMS2, ZNF510, TOE1, RNF6, SAAL1, HNRNPC, ZNF569, ACTR3, RP11-723O4.6, STIL, NUDT4B, NUDT4P2, ATP7A, RALGAPA1P1, ERBIN, GAPVD1, ZNF184, CBX3P2, AC005086.3,
ZNF317, KDM5A, GTF3C4, ADAM17, ZKSCAN4, TMED8, DDX24, HNRNPR, ASTE1, RABGAP1, DHX15, CKAP5, PKDREJ, ZBTB1, ZNF229, PPP4R3A, WDFY1, NEK7, POLD3, USP25, GTF3C3, PPWD1, G3BP2, KBTBD8, HLTF,
BIVM-ERCC5, KIAA1586, NEDD1, SLC25A12, RAD51B, METTL4, ZNF85, ZNF230, DHX40, PDCD6IP, CEBPZ, R3HCC1L, ZNF699, DPRXP3, WDHD1, FBXO45, USP1, IQCB1, MKRN2, TENT2, RC3H2, C5orf22, NUP205, ATM, DNM1L,
TTC12, NUP160, DPP8, CTB-159G17.4, GOLGA5, MAP3K7, BUB3, NUDT21, CCNT1, IARS1, INTS2, NAA50, SETD2, MASTL, ZSCAN25, MED23, DBR1, NRSN1, FUBP3, RANBP6, ERI1, RP11-454L9.2, HSPA4, POLR2M, POLR2B,
PPP1R12A, CDYL, SF3B1, SLC7A5P1, ATAD2B, EPG5, TXNDC16, FERRY3, RBL1, ZNF202, SRGAP2D, BBX, CNOT6, LIN9, CPAP, DBF4, ZNF551, MTA2, TOR1AIP1, NUP93, TRAFD1, ZNF416, VANGL1, RNF169, ARHGAP19
